Organism: Arabidopsis thaliana
Source: Gene Ontology annotations
Aspect: molecular function
Evidence codes: IEA electronic annotation

Genes annotated directly: enables, IEA (17):
- AT5G01050 (Laccase/Diphenol oxidase family protein)
- IRX12 (Laccase/Diphenol oxidase family protein)
- LAC1 (laccase 1)
- LAC10 (laccase 10)
- LAC11 (laccase 11)
- LAC12 (laccase 12)
- LAC13 (laccase 13)
- LAC14 (laccase 14)
- LAC16 (laccase 16)
- LAC17 (laccase 17)
- LAC2 (laccase 2)
- LAC3 (laccase 3)
- LAC5 (laccase 5)
- LAC6 (laccase 6)
- LAC7 (laccase 7)
- LAC8 (laccase 8)
- TT10 (Laccase/Diphenol oxidase family protein)

GO term: hydroquinone:oxygen oxidoreductase activity
Catalysis of the reaction: 4 hydroquinone + O2 = 4 benzosemiquinone + 4 H2O.
Identifier: GO:0052716
Synonyms: p-diphenol:oxygen oxidoreductase activity
Parent terms: is a oxidoreductase activity, acting on diphenols and related substances as donors, oxygen as acceptor
